presbycusis
Homo sapiens, Harmonizome dataset GAD Gene-Disease Associations

Association: gene-disease associations curated from genetic association studies
Measurement: genetic association by data aggregation from genome-wide association and other genetic association studies

Genes (9):
SLC26A4, GJB6, GJB3, SLC26A5, MT-TS1, GJA1, GJB2, NR4A2, GRM7
